# PGBD5 (piggyBac transposable element derived 5)

Organism: Homo sapiens
Source: TFLink, small- and large-scale evidence

Targets (15):
- ANG (angiogenin)
- CLASP1 (cytoplasmic linker associated protein 1)
- GSTA4 (glutathione S-transferase alpha 4)
- HMGN4 (high mobility group nucleosomal binding domain 4)
- LRP3 (LDL receptor related protein 3)
- PARP2 (poly(ADP-ribose) polymerase 2)
- PHLDA1 (pleckstrin homology like domain family A member 1)
- PPP6R3 (protein phosphatase 6 regulatory subunit 3)
- PRMT5 (protein arginine methyltransferase 5)
- RNASE4 (ribonuclease A family member 4)
- RPS29 (ribosomal protein S29)
- SCAND3 (SCAN domain containing 3)
- SHF (Src homology 2 domain containing F)
- SLC27A4 (solute carrier family 27 member 4)
- TRIM41 (tripartite motif containing 41)
